# regulation of septum digestion after cytokinesis

Organism: Nakaseomyces glabratus CBS 138
Source: Gene Ontology annotations
Aspect: biological process
Evidence codes: IEA electronic annotation

Any process that modulates the rate, frequency or extent of the process of physically separating the septal cell wall material by enzymatic digestion, that occurs after daughter cells are separated by cytokinesis.

Genes annotated directly (2):
- CAGL0G08558g: acts upstream of or within, IEA
- CAGL0F02673g: acts upstream of or within, IEA

Identifier: GO:0010590
Synonyms: regulation of mitotic cytokinetic cell separation
Parent terms: is a regulation of cellular process
Regulates: regulates septum digestion after cytokinesis
